Disease: cleft lip-palate-ectodermal dysplasia syndrome
Species: Rattus norvegicus
Database: Rat Genome Database disease ontology annotations
Description: A syndrome characterized by cleft lip, cleft palate, hypodontia, anodontia, microdontia, syndactyly, palmoplantar hyperkeratosis, onychodysplasia, and sparse hair that has material basis in homozygous mutation in the NECTIN1 gene on chromosome 11q23.
Identifier: DOID:0060773
Synonyms: autosomal recessive ectodermal dysplasia; Bustos Simosa Pinto Cisternas syndrome; cleft lip/palate-syndactyly-pili torti syndrome; CLPED1; Ectodermal dysplasia, cleft lip and palate, mental retardation, and syndactyly; Ectodermal dysplasia Margarita island type
Parent terms: is a autosomal recessive disease; is a orofacial cleft 7; is a intellectual disability; is a syndactyly; is a ectodermal dysplasia; is a syndrome
Evidence codes: ISO sequence orthology

Genes annotated directly (1):
- Nectin1 (nectin cell adhesion molecule 1): ISO from OMIM; ISO from CTD PMID:10932188; ISO from ClinVar PMID:11756979
